# Carnitine Deficiency

Organism: Homo sapiens
Source: Harmonizome dataset DisGeNET Gene-Phenotype Associations
Set type: phenotype
Association: gene-phenotype associations curated from genetic association studies
Measurement: genetic association by data aggregation from genome-wide association and other genetic association studies

Genes (14):
- DLD (dihydrolipoamide dehydrogenase)
- HADH (hydroxyacyl-CoA dehydrogenase)
- ACAD9 (acyl-CoA dehydrogenase family member 9)
- TRMU (tRNA mitochondrial 2-thiouridylase)
- ACADL (acyl-CoA dehydrogenase long chain)
- ACAD8 (acyl-CoA dehydrogenase family member 8)
- NADK2 (NAD kinase 2, mitochondrial)
- CTNS (cystinosin, lysosomal cystine transporter)
- HMGCL (3-hydroxy-3-methylglutaryl-CoA lyase)
- SLC25A20 (solute carrier family 25 member 20)
- ACADM (acyl-CoA dehydrogenase medium chain)
- ACADVL (acyl-CoA dehydrogenase very long chain)
- MECP2 (methyl-CpG binding protein 2)
- SLC22A5 (solute carrier family 22 member 5)

Link: https://www.disgenet.org/browser/0/1/0/C1142132
